hsa-miR-521
Homo sapiens, DIANA-TarBase v9

Targets supported by HITS-CLIP (25):
BCL2L2-PABPN1 CCNE1 CEP250 CLCF1 CRBN E2F3 FBN1 FHL2 HERC4 HNRNPA2B1 JADE1 KDM5B KMT2A LOC128125822 NAA50 NR3C1 NRARP PABPN1 PDS5A PTP4A1 RNF182 SERBP1 TET3 URB1 ZFX
